# Behcet Syndrome

Organism: Homo sapiens
Source: Enrichr library GeDiPNet 2023
Set type: genes associated with a disease
Resource: http://gedipnet.bicnirrh.res.in/

Genes (38):
IL23R, IL12A, ERAP1, PSTPIP1, CCHCR1, MICB, CXCL8, FAS, IL19, CAT, UBAC2, MICA, MEFV, KLRC4-KLRK1, APOA1, HLA-DRB9, SERPINE1, CCR1, STAT4, AHR, ADA2, APOB, PSORS1C1, ITGB2, CCR3,
CDSN, WWC1, TFCP2L1, IL10, TNFRSF1A, HLA-B, TLR4, NOD2, C4A, IL12A-AS1, ICAM1, ITGAL, KLRC4
